Organism: Homo sapiens
Source: Enrichr library Rare Diseases AutoRIF Gene Lists
Set type: genes associated with a disease
Resource: https://amp.pharm.mssm.edu/geneshot/

Genes (144):
- GATA5 (GATA binding protein 5)
- EGF (epidermal growth factor)
- GIT2 (GIT ArfGAP 2)
- HSPB7 (heat shock protein family B (small) member 7)
- GLA (galactosidase alpha)
- TG (thyroglobulin)
- SYNE1 (spectrin repeat containing nuclear envelope protein 1)
- TBX5 (T-box transcription factor 5)
- PPP1R12A (protein phosphatase 1 regulatory subunit 12A)
- CASZ1 (castor zinc finger 1)
- KCNJ12 (potassium inwardly rectifying channel subfamily J member 12)
- MYOZ2 (myozenin 2)
- REN (renin)
- SPIC (Spi-C transcription factor)
- HAND1 (heart and neural crest derivatives expressed 1)
- SRY (sex determining region Y)
- ACE (angiotensin I converting enzyme)
- PARK7 (Parkinsonism associated deglycase)
- LMOD2 (leiomodin 2)
- PDE3A (phosphodiesterase 3A)
- RHO (rhodopsin)
- HLA-DRB1 (major histocompatibility complex, class II, DR beta 1)
- HAND2 (heart and neural crest derivatives expressed 2)
- SELL (selectin L)
- CTNNAL1 (catenin alpha like 1)
- TBX20 (T-box transcription factor 20)
- EPCAM (epithelial cell adhesion molecule)
- MYBPC3 (myosin binding protein C3)
- INA (internexin neuronal intermediate filament protein alpha)
- FKTN (fukutin)
- NODAL (nodal growth differentiation factor)
- MYLK3 (myosin light chain kinase 3)
- PSEN2 (presenilin 2)
- DKK3 (dickkopf Wnt signaling pathway inhibitor 3)
- GCG (glucagon)
- CSRP3 (cysteine and glycine rich protein 3)
- FBXO32 (F-box protein 32)
- DSP (desmoplakin)
- SGCB (sarcoglycan beta)
- GATA6 (GATA binding protein 6)
- CAMK2D (calcium/calmodulin dependent protein kinase II delta)
- CORT (cortistatin)
- FH (fumarate hydratase)
- MEF2C (myocyte enhancer factor 2C)
- PLN (phospholamban)
- TMOD1 (tropomodulin 1)
- GATA4 (GATA binding protein 4)
- BCL2 (BCL2 apoptosis regulator)
- TPM3 (tropomyosin 3)
- CTNNA1 (catenin alpha 1)
- MYL2 (myosin light chain 2)
- PDLIM3 (PDZ and LIM domain 3)
- XIRP2 (xin actin binding repeat containing 2)
- PSEN1 (presenilin 1)
- RB1 (RB transcriptional corepressor 1)
- CTNNA3 (catenin alpha 3)
- GPR50 (G protein-coupled receptor 50)
- KCNQ4 (potassium voltage-gated channel subfamily Q member 4)
- MTOR (mechanistic target of rapamycin kinase)
- TPM1 (tropomyosin 1)
- LDB3 (LIM domain binding 3)
- VCL (vinculin)
- RBM20 (RNA binding motif protein 20)
- CA2 (carbonic anhydrase 2)
- MYPN (myopalladin)
- MDM4 (MDM4 regulator of p53)
- SGCD (sarcoglycan delta)
- MMUT (methylmalonyl-CoA mutase)
- GATAD1 (GATA zinc finger domain containing 1)
- CAPS (calcyphosine)
- LMNA (lamin A/C)
- HDAC4 (histone deacetylase 4)
- MTM1 (myotubularin 1)
- HBEGF (heparin binding EGF like growth factor)
- APP (amyloid beta precursor protein)
- ABR (ABR activator of RhoGEF and GTPase)
- TP53 (tumor protein p53)
- TNNT2 (troponin T2, cardiac type)
- PDE2A (phosphodiesterase 2A)
- RHOA (ras homolog family member A)
- PKP2 (plakophilin 2)
- NKX2-5 (NK2 homeobox 5)
- NEBL (nebulette)
- BAX (BCL2 associated X, apoptosis regulator)
- TNNI3 (troponin I3, cardiac type)
- TRIO (trio Rho guanine nucleotide exchange factor)
- GAN (gigaxonin)
- DSC2 (desmocollin 2)
- MYH6 (myosin heavy chain 6)
- CACNA1C (calcium voltage-gated channel subunit alpha1 C)
- PPIF (peptidylprolyl isomerase F)
- OBSCN (obscurin, cytoskeletal calmodulin and titin-interacting RhoGEF)
- CHRM2 (cholinergic receptor muscarinic 2)
- SCN5A (sodium voltage-gated channel alpha subunit 5)
- KY (kyphoscoliosis peptidase)
- FOS (Fos proto-oncogene, AP-1 transcription factor subunit)
- EYA1 (EYA transcriptional coactivator and phosphatase 1)
- ARHGEF1 (Rho guanine nucleotide exchange factor 1)
- BAG3 (BAG cochaperone 3)
- HTT (huntingtin)
- MYOZ1 (myozenin 1)
- DSG2 (desmoglein 2)
- EMB (embigin)
- MYL11 (myosin light chain 11)
- NINJ1 (ninjurin 1)
- MYC (MYC proto-oncogene, bHLH transcription factor)
- ABO (ABO, alpha 1-3-N-acetylgalactosaminyltransferase and alpha 1-3-galactosyltransferase)
- MAL (mal, T cell differentiation protein (MAL blood group))
- SUMO1 (small ubiquitin like modifier 1)
- CLCNKA (chloride voltage-gated channel Ka)
- AXIN2 (axin 2)
- SOX13 (SRY-box transcription factor 13)
- TNNC1 (troponin C1, slow skeletal and cardiac type)
- BAD (BCL2 associated agonist of cell death)
- EMD (emerin)
- DMPK (DM1 protein kinase)
- TCAP (titin-cap)
- TTN (titin)
- ACTC1 (actin alpha cardiac muscle 1)
- MIB1 (MIB E3 ubiquitin protein ligase 1)
- DVL1 (dishevelled segment polarity protein 1)
- DMD (dystrophin)
- HSPA1B (heat shock protein family A (Hsp70) member 1B)
- IL6 (interleukin 6)
- PDK4 (pyruvate dehydrogenase kinase 4)
- MYH7 (myosin heavy chain 7)
- ITGB1BP2 (integrin subunit beta 1 binding protein 2)
- SOD1 (superoxide dismutase 1)
- LASP1 (LIM and SH3 protein 1)
- ATXN1 (ataxin 1)
- FLNC (filamin C)
- STAT3 (signal transducer and activator of transcription 3)
- SCD (stearoyl-CoA desaturase)
- MEOX1 (mesenchyme homeobox 1)
- MDM2 (MDM2 proto-oncogene)
- ACTN2 (actinin alpha 2)
- MYOM1 (myomesin 1)
- CTNNA2 (catenin alpha 2)
- ZBTB17 (zinc finger and BTB domain containing 17)
- HFE (homeostatic iron regulator)
- COIL (coilin)
- LAMA4 (laminin subunit alpha 4)
- NAV1 (neuron navigator 1)
- CAVIN4 (caveolae associated protein 4)

Gene list: Familial dilated cardiomyopathy
